NONMMUG044359
Mus musculus, miEAA, NPInter mature

microRNAs (31):
mmu-miR-1197-3p, mmu-miR-128-3p, mmu-miR-141-3p, mmu-miR-146b-5p, mmu-miR-151-3p, mmu-miR-155-5p, mmu-miR-184-3p, mmu-miR-193a-3p, mmu-miR-200a-3p, mmu-miR-208a-3p, mmu-miR-295-3p, mmu-miR-33-5p, mmu-miR-344d-3p, mmu-miR-344e-3p, mmu-miR-361-5p, mmu-miR-365-3p, mmu-miR-369-3p, mmu-miR-376c-3p, mmu-miR-410-3p, mmu-miR-452-3p, mmu-miR-488-3p, mmu-miR-499-5p, mmu-miR-500-3p, mmu-miR-501-3p, mmu-miR-532-5p,
mmu-miR-544-5p, mmu-miR-5624-3p, mmu-miR-6539, mmu-miR-6540-5p, mmu-miR-7a-5p, mmu-miR-7b-5p
